Organism: Mus musculus
Source: miEAA, miRTarBase mature

microRNAs (25):
- mmu-miR-1b-5p
- mmu-miR-297b-3p
- mmu-miR-329-3p
- mmu-miR-362-3p
- mmu-miR-369-3p
- mmu-miR-374c-5p
- mmu-miR-466a-3p
- mmu-miR-466b-3p
- mmu-miR-466c-3p
- mmu-miR-466d-3p
- mmu-miR-466e-3p
- mmu-miR-466f
- mmu-miR-466f-3p
- mmu-miR-466f-5p
- mmu-miR-466i-3p
- mmu-miR-466m-3p
- mmu-miR-466n-3p
- mmu-miR-466o-3p
- mmu-miR-466p-3p
- mmu-miR-467g
- mmu-miR-669f-3p
- mmu-miR-669h-3p
- mmu-miR-669k-3p
- mmu-miR-669m-3p
- mmu-miR-760-5p

microRNA set: Ccdc169
